Therapeutic Target Database, literature-reported target

Drugs by highest clinical status
Terminated: A-68552 (modulator)
Investigative: Bis(31/31')[[Cys(31), Nva(34)]NPY(27-36)-NH(2)] (antagonist)


Target: Cholecystokinin receptor (CCKR)
